heat acclimation (GO:0010286)
Caenorhabditis elegans, WormEnrichr library Coexpression Predicted GO Biological Process 2018

Set type: genes predicted for the term from their co-expression with genes already linked to it

Genes (192):
klu-2, nkb-1, tom-1, F21D12.3, unc-79, hpd-1, jph-1, bar-1, mrp-2, eef-1A.2, tub-2, pde-4, pat-12, wdr-23, got-2.2, abts-3, par-1, haf-4, sdha-1, aat-5, kin-1, saeg-1, snf-3, unc-64, mca-3,
aldo-1, unc-14, plc-1, hda-4, ptl-1, ceh-18, mab-31, gon-1, gon-2, dyn-1, eff-1, ets-4, mxl-3, pkc-1, lin-42, zfh-2, mbl-1, tpa-1, vab-19, tdo-2, dkf-2, rig-6, pde-1, dpy-8, gpd-2,
nhr-6, cdka-1, nkb-3, catp-7, got-1.2, exc-7, egl-15, acl-7, eat-6, eps-8, lin-2, egl-19, pept-1, unc-11, nhr-85, trp-2, gpa-7, flp-13, hlh-11, nlg-1, daf-7, ckr-2, dyc-1, trk-1, soc-2,
gbb-1, blmp-1, unc-2, dre-1, tmc-1, adt-2, egl-4, dgk-1, ubc-8, nlp-14, egl-10, cebp-1, sem-4, nhl-1, K02F3.2, mlc-1, K09E9.4, unc-36, kcc-2, fbxl-1, lin-14, myrf-1, fshr-1, dlk-1, gas-1,
unc-43, C18B2.5, clp-1, asb-2, C04E12.4, ctsa-2, col-128, cpna-1, F43B10.1, mgl-2, mvk-1, kin-29, unc-53, unc-13, B0303.11, pry-1, skn-1, pde-6, unc-108, mef-2, bas-1, nep-2, daf-4, lgc-39, C14H10.3,
klf-1, peb-1, R07E3.1, lfe-2, mdt-15, gap-1, ZC190.4, egl-8, tax-6, mdh-2, natc-2, acy-3, nhx-3, lgc-50, deb-1, vhp-1, unc-18, mnk-1, unc-49, camt-1, sma-10, ppm-2, ist-1, ncr-1, msi-1,
let-756, haf-9, fozi-1, nhx-4, Y70G10A.3, unc-10, prk-1, pdfr-1, vha-4, gpcp-1, vha-16, lin-18, pgp-10, daf-5, madf-9, unc-9, egl-44, smp-2, meic-1, nhx-8, tatn-1, strt-10, mak-1, hlh-30, ida-1,
mrp-1, trak-1, dhcr-24, olrn-1, dop-2, rbf-1, kcc-1, frm-3, unc-7, ace-2, F26A3.4, slo-2, kin-2, pde-3, unc-103, twk-8, mca-2
